# HP_INVOLUNTARY_VOCALIZATION

Organism: Homo sapiens
Source: MSigDB 2026.2.Hs, Human Phenotype Ontology

Involuntary vocalization. Production of sound done without will or conscious control. Involuntary vocalizations include tics, stereotypies vocalizations as part of dystonia or chorea, continuous vocalizing behaviors such as groaning or grunting, pathological laughter and crying, and others. These vocalizations are not recognized as socially or culturally appropriate. [PMID:31651053]

Members (54):
- ACTB (actin beta)
- ACTG1 (actin gamma 1)
- ADNP (activity dependent neuroprotector homeobox)
- AMER1 (APC membrane recruitment protein 1)
- ATP6AP2 (ATPase H+ transporting accessory protein 2)
- CHD8 (chromodomain helicase DNA binding protein 8)
- CHMP2B (charged multivesicular body protein 2B)
- CKAP2L (cytoskeleton associated protein 2L)
- COX7B (cytochrome c oxidase subunit 7B)
- CTNNB1 (catenin beta 1)
- CYLD (CYLD lysine 63 deubiquitinase)
- EHMT1 (euchromatic histone lysine methyltransferase 1)
- FEM1B (fem-1 homolog B)
- FGFR1 (fibroblast growth factor receptor 1)
- FLCN (folliculin)
- GNB1 (G protein subunit beta 1)
- GRIK2 (glutamate ionotropic receptor kainate type subunit 2)
- GRN (granulin precursor)
- HCCS (holocytochrome c synthase)
- HDC (histidine decarboxylase)
- HERC2 (HECT and RLD domain containing E3 ubiquitin protein ligase 2)
- ITPR1 (inositol 1,4,5-trisphosphate receptor type 1)
- KDM5A (lysine demethylase 5A)
- KDM6B (lysine demethylase 6B)
- KRAS (KRas proto-oncogene, GTPase)
- MAPT (microtubule associated protein tau)
- MOCS3 (molybdenum cofactor synthesis 3)
- MSL2 (MSL complex subunit 2)
- NAGS (N-acetylglutamate synthase)
- NDUFB11 (NADH:ubiquinone oxidoreductase subunit B11)
- PANK2 (pantothenate kinase 2)
- PDZD8 (PDZ domain containing 8)
- PLEC (plectin)
- PPP2R5C (protein phosphatase 2 regulatory subunit B'gamma)
- PSEN1 (presenilin 1)
- PUF60 (poly(U) binding splicing factor 60)
- RAI1 (retinoic acid induced 1)
- RNU6ATAC (RNA, U6atac small nuclear)
- SLC25A13 (solute carrier family 25 member 13)
- SLC35C1 (solute carrier family 35 member C1)
- SLITRK1 (SLIT and NTRK like family member 1)
- SLITRK2 (SLIT and NTRK like family member 2)
- SMARCA2 (SWI/SNF related BAF chromatin remodeling complex subunit ATPase 2)
- SNAP25 (synaptosome associated protein 25)
- SPTBN1 (spectrin beta, non-erythrocytic 1)
- SQSTM1 (sequestosome 1)
- TCF4 (transcription factor 4)
- TMEM106B (transmembrane protein 106B)
- TREM2 (triggering receptor expressed on myeloid cells 2)
- UBAP2L (ubiquitin associated protein 2 like)
- UBE2A (ubiquitin conjugating enzyme E2 A)
- VCP (valosin containing protein)
- VPS13A (vacuolar protein sorting 13 homolog A)
- XPR1 (xenotropic and polytropic retrovirus receptor 1)

Exact source: HP:4000074
